FAM110B
Homo sapiens, miEAA, NPInter mature

microRNAs (9):
- hsa-miR-1304-5p
- hsa-miR-1827
- hsa-miR-183-3p
- hsa-miR-3125
- hsa-miR-371a-3p
- hsa-miR-421
- hsa-miR-635
- hsa-miR-668-3p
- hsa-miR-892a
